# progeria

Organism: Saccharomyces cerevisiae S288C
Source: Alliance of Genome Resources disease annotations
Evidence codes: IEA electronic annotation; ISS sequence or structural similarity

A progeroid syndrome characterized by extreme short stature, low body weight, early loss of hair, lipodystrophy, scleroderma, decreased joint mobility, osteolysis, and facial features that resemble aged persons that has material basis in mutation in the LMNA gene on chromosome 1q22.

Associated genes (4):
- POL3 (DNA-directed DNA polymerase delta POL3): implicated via orthology, IEA based on POLD1 (Hsa)
- STE24 (zinc metalloprotease): implicated, ISS based on ZMPSTE24 (Hsa) PMID:22718200; ISS based on ZMPSTE24 (Hsa) PMID:29794150 | implicated via orthology, IEA based on Zmpste24 (Mmu)
- MIP1 (DNA-directed DNA polymerase gamma MIP1): implicated, ISS based on POLG (Hsa) PMID:24398692
- PIF1 (DNA helicase PIF1): implicated, ISS based on PIF1 (Hsa) PMID:23657261

Further genes annotated to more specific terms (2):
RPO31 SAL1

Identifier: DOID:3911
Synonyms: HGPS; Hutchinson-Gilford disease; Hutchinson-Gilford progeria syndrome; Hutchinson-Gilford Progeria Syndromes; Hutchinson-Gilford syndrome
Parent terms: is a autosomal dominant disease; is a progeroid syndrome; is a inherited metabolic disorder; is a Premature Aging; is a Laminopathies
Child terms with annotated genes: Fontaine progeroid syndrome (1); Wiedemann-Rautenstrauch syndrome (1)
